Phenotype: Absent humerus
Species: Homo sapiens
Database: Human Phenotype Ontology gene annotations
Description: Missing humerus bone associated with congenital failure of development.
Identifier: HP:0003862
Synonyms: Absent long bone in upper arm; Aplasia of the humerus; Aplastic humerus
Parent terms: is a Aplasia/hypoplasia of the humerus

Genes with this phenotype in their diseases (1):
- FLNB (filamin B): Atelosteogenesis type III (ORPHA:56305, occasional)
